Organism: Homo sapiens
Source: Enrichr library Rummagene transcription factors
Set type: gene sets mined from supplementary tables of open-access papers
Resource: https://rummagene.com/

Genes (42):
- ERC1 (ELKS/RAB6-interacting/CAST family member 1)
- CSMD1 (CUB and Sushi multiple domains 1)
- SDK1 (sidekick cell adhesion molecule 1)
- DIAPH3 (diaphanous related formin 3)
- WWOX (WW domain containing oxidoreductase)
- UNC5D (unc-5 netrin receptor D)
- BAZ1A (bromodomain adjacent to zinc finger domain 1A)
- NCKAP5 (NCK associated protein 5)
- KLF5 (KLF transcription factor 5)
- KLHL5 (kelch like family member 5)
- DST (dystonin)
- CDH13 (cadherin 13)
- TP63 (tumor protein p63)
- ERC2 (ELKS/RAB6-interacting/CAST family member 2)
- CHODL (chondrolectin)
- LRP1B (LDL receptor related protein 1B)
- NEGR1 (neuronal growth regulator 1)
- GPHN (gephyrin)
- ASTN2 (astrotactin 2)
- SHANK2 (SH3 and multiple ankyrin repeat domains 2)
- GPR39 (G protein-coupled receptor 39)
- CDKAL1 (CDKAL1 threonylcarbamoyladenosine tRNA methylthiotransferase)
- ROBO2 (roundabout guidance receptor 2)
- ANKS1B (ankyrin repeat and sterile alpha motif domain containing 1B)
- KIAA0825 (KIAA0825)
- ASCC3 (activating signal cointegrator 1 complex subunit 3)
- MACROD2 (mono-ADP ribosylhydrolase 2)
- IMMP2L (inner mitochondrial membrane peptidase subunit 2)
- KCNB2 (potassium voltage-gated channel subfamily B member 2)
- PDE4D (phosphodiesterase 4D)
- TTC28 (tetratricopeptide repeat domain 28)
- FHIT (fragile histidine triad diadenosine triphosphatase)
- GNAQ (G protein subunit alpha q)
- MDGA2 (MAM domain containing glycosylphosphatidylinositol anchor 2)
- NAALADL2 (N-acetylated alpha-linked acidic dipeptidase like 2)
- FOXP2 (forkhead box P2)
- LPP (LIM domain containing preferred translocation partner in lipoma)
- PARD3 (par-3 family cell polarity regulator)
- LRRC4C (leucine rich repeat containing 4C)
- ERBB4 (erb-b2 receptor tyrosine kinase 4)
- RAPH1 (Ras association (RalGDS/AF-6) and pleckstrin homology domains 1)
- CNTN5 (contactin 5)

Gene list: PMC7323713-peerj-08-9294-s007.xlsx-Table S4-Table S4 Number Of High-Confidence SVs In ESCC List Of Genes With Frquency More Than 3 Except TP63 FHIT And ERC2 TP63
Study: PMC7323713
